TG(15:0/18:4(6Z,9Z,12Z,15Z)/18:3(9Z,12Z,15Z))
Homo sapiens, Harmonizome dataset HMDB Metabolites of Enzymes

Link: http://www.hmdb.ca/metabolites/HMDB43678
Set type: metabolite
Association: protein-metabolite associations by manual literature curation
Measurement: association by literature curation

Genes (34):
- APOA1 (apolipoprotein A1)
- APOA4 (apolipoprotein A4)
- APOA5 (apolipoprotein A5)
- APOB (apolipoprotein B)
- APOC3 (apolipoprotein C3)
- APOE (apolipoprotein E)
- CD36 (CD36 molecule (CD36 blood group))
- CEL (carboxyl ester lipase)
- CES1 (carboxylesterase 1)
- CETP (cholesteryl ester transfer protein)
- CPT1A (carnitine palmitoyltransferase 1A)
- CPT1B (carnitine palmitoyltransferase 1B)
- CPT2 (carnitine palmitoyltransferase 2)
- DGAT1 (diacylglycerol O-acyltransferase 1)
- DGAT2 (diacylglycerol O-acyltransferase 2)
- LIPA (lipase A, lysosomal acid type)
- LIPC (lipase C, hepatic type)
- LIPE (lipase E, hormone sensitive type)
- LIPF (lipase F, gastric type)
- LIPG (lipase G, endothelial type)
- LPL (lipoprotein lipase)
- MGLL (monoglyceride lipase)
- MOGAT1 (monoacylglycerol O-acyltransferase 1)
- MOGAT2 (monoacylglycerol O-acyltransferase 2)
- MOGAT3 (monoacylglycerol O-acyltransferase 3)
- MTTP (microsomal triglyceride transfer protein)
- P4HB (prolyl 4-hydroxylase subunit beta)
- PLB1 (phospholipase B1)
- PNLIP (pancreatic lipase)
- PNLIPRP1 (pancreatic lipase related protein 1)
- PNLIPRP2 (pancreatic lipase related protein 2 (gene/pseudogene))
- PNPLA3 (patatin like domain 3, 1-acylglycerol-3-phosphate O-acyltransferase)
- PNPLA4 (patatin like domain 4, phospholipase and triacylglycerol lipase)
- SLC27A1 (solute carrier family 27 member 1)
